arrestin family protein binding
Gallus gallus, Gene Ontology annotations

Binding to a member of the arrestin family, proteins involved in agonist-mediated desensitization of G protein-coupled receptors.

Identifier: GO:1990763
Parent terms: is a protein binding
Aspect: molecular function
Evidence codes: IEA electronic annotation

Genes annotated directly: enables, IEA (7):
A0A3Q2TX29, ARRDC1, CHRM2, GPR61, ITCH, LOC107051449, SLC9A5
